ERG (ETS transcription factor ERG) (part 5 of 5)
Homo sapiens, TFLink, small- and large-scale evidence

Targets, continued:
SPG11, SPG21, SPG7, SPHK1, SPHK2, SPHKAP, SPI1, SPIB, SPICE1, SPIDR, SPIN1, SPIN2A, SPIN2B, SPIN3, SPIN4, SPINDOC, SPINK1, SPINK13, SPINK2, SPINK4, SPINK5, SPINK8, SPINT1, SPINT2, SPINT3,
SPIRE1, SPIRE2, SPMAP1, SPMAP2, SPMAP2L, SPMIP1, SPMIP10, SPMIP2, SPMIP4, SPMIP5, SPMIP6, SPMIP8, SPMIP9, SPN, SPNS1, SPNS2, SPNS3, SPO11, SPOCD1, SPOCK1, SPOCK2, SPOCK3, SPON1, SPON2, SPOP,
SPOPL, SPOUT1, SPP1, SPPL2A, SPPL2B, SPPL3, SPR, SPRED1, SPRED2, SPRED3, SPRING, SPRN, SPRR1B, SPRR2D, SPRR3, SPRTN, SPRY1, SPRY2, SPRY3, SPRY4, SPRYD3, SPRYD4, SPRYD7, SPSB1, SPSB2,
SPSB3, SPSB4, SPTA1, SPTAN1, SPTB, SPTBN1, SPTBN2, SPTBN4, SPTBN5, SPTLC1, SPTLC2, SPTLC3, SPTSSA, SPTSSB, SPTY2D1, SPX, SQLE, SQOR, SQSTM1, SRA1, SRARP, SRBD1, SRC, SRCAP, SRCIN1,
SRD5A1, SRD5A2, SRD5A3, SREBF1, SREBF2, SREK1, SREK1IP1, SRF, SRFBP1, SRGAP1, SRGAP2, SRGAP2B, SRGAP2C, SRGAP3, SRGN, SRI, SRL, SRM, SRMS, SRP14, SRP19, SRP54, SRP68, SRP72, SRP9,
SRPK1, SRPK2, SRPK3, SRPRA, SRPRB, SRPX, SRPX2, SRR, SRRD, SRRM1, SRRM2, SRRM3, SRRM4, SRRM5, SRRT, SRSF1, SRSF10, SRSF11, SRSF12, SRSF2, SRSF3, SRSF4, SRSF5, SRSF6, SRSF7,
SRSF8, SRSF9, SRXN1, SS18, SS18L1, SS18L2, SSB, SSBP1, SSBP2, SSBP3, SSBP4, SSC4D, SSC5D, SSH1, SSH2, SSH3, SSNA1, SSPN, SSPOP, SSR1, SSR2, SSR3, SSR4, SSRP1, SST,
SSTR1, SSTR2, SSTR3, SSTR4, SSTR5, SSU72, SSUH2, SSX2IP, ST13, ST14, ST18, ST20, ST3GAL1, ST3GAL2, ST3GAL3, ST3GAL4, ST3GAL5, ST3GAL6, ST6GAL1, ST6GAL2, ST6GALNAC1, ST6GALNAC2, ST6GALNAC3, ST6GALNAC4, ST6GALNAC5,
ST6GALNAC6, ST7, ST7L, ST8SIA1, ST8SIA2, ST8SIA4, ST8SIA5, ST8SIA6, STAB1, STAB2, STAC, STAC2, STAC3, STAG1, STAG2, STAG3, STAM, STAM2, STAMBP, STAMBPL1, STAP1, STAP2, STAR, STARD10, STARD13,
STARD3, STARD3NL, STARD4, STARD5, STARD6, STARD7, STARD8, STARD9, STAT1, STAT2, STAT3, STAT4, STAT5A, STAT5B, STAT6, STAU1, STAU2, STBD1, STC1, STC2, STEAP1, STEAP1B, STEAP2, STEAP3, STEAP4,
STEEP1, STIL, STIM1, STIM2, STIMATE, STIMATE-MUSTN1, STING1, STIP1, STK10, STK11, STK11IP, STK16, STK17A, STK17B, STK24, STK25, STK26, STK3, STK31, STK32A, STK32B, STK32C, STK33, STK35, STK36,
STK38, STK38L, STK39, STK4, STK40, STKLD1, STMN1, STMN2, STMN3, STMND1, STMP1, STN1, STOM, STOML1, STOML2, STON1, STON2, STOX1, STOX2, STPG1, STPG2, STPG3, STPG4, STRA6, STRA8,
STRADA, STRADB, STRAP, STRBP, STRIP1, STRIP2, STRN, STRN3, STRN4, STT3A, STT3B, STUB1, STUM, STX10, STX11, STX12, STX16, STX16-NPEPL1, STX17, STX18, STX19, STX1A, STX1B, STX2, STX3,
STX4, STX5, STX6, STX7, STX8, STXBP1, STXBP2, STXBP3, STXBP4, STXBP5, STXBP5L, STXBP6, STYK1, STYX, STYXL1, STYXL2, SUB1, SUCLA2, SUCLG1, SUCLG2, SUCNR1, SUCO, SUDS3, SUFU, SUGCT,
SUGP1, SUGP2, SUGT1, SULF1, SULF2, SULT1A1, SULT1A2, SULT1B1, SULT1C2, SULT1C4, SULT1E1, SULT2B1, SULT4A1, SULT6B1, SUMF1, SUMF2, SUMO1, SUMO2, SUMO3, SUMO4, SUN1, SUN2, SUN3, SUN5, SUOX,
SUPT16H, SUPT20H, SUPT3H, SUPT4H1, SUPT5H, SUPT6H, SUPT7L, SUPV3L1, SURF1, SURF2, SURF4, SURF6, SUSD1, SUSD2, SUSD3, SUSD4, SUSD5, SUSD6, SUV39H1, SUV39H2, SUZ12, SV2A, SV2B, SV2C, SVBP,
SVEP1, SVIL, SVIP, SVOP, SVOPL, SWAP70, SWI5, SWSAP1, SWT1, SYAP1, SYBU, SYCE1, SYCE1L, SYCE2, SYCE3, SYCN, SYCP1, SYCP2, SYCP2L, SYCP3, SYDE1, SYDE2, SYF2, SYK, SYMPK,
SYN1, SYN2, SYN3, SYNC, SYNCRIP, SYNDIG1, SYNDIG1L, SYNE1, SYNE2, SYNE3, SYNE4, SYNGAP1, SYNGR1, SYNGR2, SYNGR3, SYNGR4, SYNJ1, SYNJ2, SYNJ2BP, SYNJ2BP-COX16, SYNM, SYNPO, SYNPO2, SYNPO2L, SYNPR,
SYNRG, SYP, SYPL1, SYPL2, SYS1, SYS1-DBNDD2, SYSRN, SYT1, SYT10, SYT11, SYT12, SYT13, SYT14, SYT15, SYT16, SYT17, SYT2, SYT3, SYT4, SYT5, SYT6, SYT7, SYT8, SYT9, SYTL1,
SYTL2, SYTL3, SYTL4, SYTL5, SYVN1, SZRD1, SZT2, TAAR1, TAAR6, TAB1, TAB2, TAB3, TAC1, TAC3, TAC4, TACC1, TACC2, TACC3, TACO1, TACR1, TACR2, TACR3, TACSTD2, TADA1, TADA2B,
TADA3, TAF1, TAF10, TAF11, TAF12, TAF13, TAF15, TAF1A, TAF1B, TAF1C, TAF1D, TAF2, TAF3, TAF4, TAF4B, TAF5, TAF5L, TAF6, TAF6L, TAF7, TAF7L, TAF8, TAF9, TAF9B, TAFA2,
TAFA3, TAFA4, TAFA5, TAFAZZIN, TAGAP, TAGLN, TAGLN2, TAGLN3, TAL1, TALDO1, TAMALIN, TAMM41, TANC1, TANC2, TANGO2, TANGO6, TANK, TAOK1, TAOK2, TAOK3, TAP1, TAP2, TAPBP, TAPBPL, TAPT1,
TARBP1, TARBP2, TARDBP, TARM1, TARS1, TARS2, TARS3, TAS1R1, TAS1R3, TAS2R1, TAS2R14, TAS2R3, TAS2R41, TASL, TASOR, TASOR2, TASP1, TATDN1, TATDN2, TATDN3, TAX1BP1, TAX1BP3, TBATA, TBC1D1, TBC1D10A,
TBC1D10B, TBC1D10C, TBC1D12, TBC1D13, TBC1D14, TBC1D15, TBC1D16, TBC1D17, TBC1D19, TBC1D2, TBC1D20, TBC1D22A, TBC1D22B, TBC1D23, TBC1D24, TBC1D25, TBC1D26, TBC1D29P, TBC1D2B, TBC1D30, TBC1D31, TBC1D32, TBC1D3H, TBC1D4, TBC1D5,
TBC1D7, TBC1D8, TBC1D8B, TBC1D9, TBC1D9B, TBCA, TBCB, TBCC, TBCCD1, TBCD, TBCE, TBCEL, TBCK, TBK1, TBKBP1, TBL1X, TBL1XR1, TBL1Y, TBL2, TBL3, TBP, TBPL1, TBPL2, TBR1, TBX1,
TBX10, TBX15, TBX18, TBX19, TBX2, TBX20, TBX21, TBX22, TBX3, TBX4, TBX5, TBX6, TBXA2R, TBXAS1, TBXT, TC2N, TCAF1, TCAF2, TCAF2C, TCAIM, TCAP, TCEA1, TCEA2, TCEA3, TCEAL1,
TCEAL2, TCEAL3, TCEAL4, TCEANC, TCEANC2, TCERG1, TCERG1L, TCF12, TCF15, TCF19, TCF20, TCF21, TCF24, TCF25, TCF3, TCF4, TCF7, TCF7L1, TCF7L2, TCFL5, TCHH, TCHP, TCIM, TCIRG1, TCL1A,
TCN1, TCN2, TCOF1, TCP1, TCP10L, TCP11, TCP11L1, TCP11L2, TCTA, TCTN1, TCTN2, TCTN3, TDG, TDH, TDP1, TDP2, TDRD1, TDRD10, TDRD12, TDRD15, TDRD3, TDRD5, TDRD6, TDRD7, TDRD9,
TDRKH, TDRP, TEAD1, TEAD2, TEAD3, TEAD4, TEC, TECPR1, TECPR2, TECR, TECRL, TECTA, TECTB, TEDC1, TEDC2, TEF, TEFM, TEK, TEKT1, TEKT2, TEKT3, TEKT4, TEKTIP1, TEKTL1, TELO2,
TEN1, TENM2, TENM3, TENM4, TENT2, TENT4A, TENT4B, TENT5A, TENT5B, TENT5C, TENT5D, TEP1, TEPSIN, TERB1, TERB2, TERF1, TERF2, TERF2IP, TERT, TES, TESC, TESK1, TESK2, TESMIN, TESPA1,
TET1, TET2, TET3, TEX10, TEX101, TEX11, TEX12, TEX13C, TEX14, TEX15, TEX19, TEX2, TEX22, TEX26, TEX261, TEX264, TEX28, TEX29, TEX30, TEX35, TEX36, TEX38, TEX47, TEX48, TEX50,
TEX52, TEX53, TEX54, TEX55, TEX56P, TEX9, TF, TFAM, TFAP2A, TFAP2C, TFAP2E, TFAP4, TFB1M, TFB2M, TFCP2, TFCP2L1, TFDP1, TFDP2, TFDP3, TFE3, TFEB, TFEC, TFF1, TFF2, TFF3,
TFG, TFIP11, TFPI, TFPI2, TFPT, TFR2, TFRC, TG, TGDS, TGFA, TGFB1, TGFB1I1, TGFB2, TGFB3, TGFBI, TGFBR1, TGFBR2, TGFBR3, TGFBR3L, TGFBRAP1, TGIF1, TGIF2, TGIF2-RAB5IF, TGM1, TGM2,
TGM4, TGM5, TGM6, TGOLN2, TGS1, TH, THADA, THAP1, THAP10, THAP11, THAP12, THAP2, THAP3, THAP4, THAP5, THAP6, THAP7, THAP8, THAP9, THBD, THBS1, THBS2, THBS3, THBS4, THEM4,
THEM5, THEM6, THEMIS2, THG1L, THNSL1, THNSL2, THOC1, THOC2, THOC3, THOC5, THOC6, THOC7, THOP1, THPO, THRA, THRAP3, THRB, THRSP, THSD1, THSD4, THSD7A, THSD7B, THSD8, THTPA, THUMPD1,
THUMPD2, THUMPD3, THY1, THYN1, TIA1, TIAL1, TIAM1, TIAM2, TICAM1, TICAM2, TICRR, TIE1, TIFA, TIFAB, TIGAR, TIGD1, TIGD2, TIGD3, TIGD4, TIGD5, TIGD6, TIGD7, TIGIT, TIMCC, TIMELESS,
TIMM10, TIMM10B, TIMM13, TIMM17A, TIMM17B, TIMM21, TIMM22, TIMM23, TIMM23B, TIMM29, TIMM44, TIMM50, TIMM8A, TIMM8B, TIMM9, TIMMDC1, TIMP1, TIMP2, TIMP3, TINAG, TINAGL1, TINCR, TINF2, TIPARP, TIPE1,
TIPE2, TIPE3, TIPIN, TIPRL, TIRAP, TJAP1, TJP1, TJP2, TJP3, TK1, TK2, TKFC, TKT, TKTL1, TKTL2, TLCD1, TLCD2, TLCD3A, TLCD3B, TLCD4, TLCD4-RWDD3, TLCD5, TLDC2, TLE1, TLE2,
TLE3, TLE4, TLE5, TLE6, TLE7, TLK1, TLK2, TLL1, TLL2, TLN1, TLN2, TLNRD1, TLR1, TLR10, TLR2, TLR3, TLR4, TLR5, TLR6, TLR7, TLR9, TLX1, TLX2, TLX3, TM2D1,
TM2D2, TM2D3, TM4SF1, TM4SF18, TM4SF19, TM4SF5, TM6SF1, TM6SF2, TM7SF2, TM7SF3, TM9SF1, TM9SF2, TM9SF3, TM9SF4, TMA16, TMA7, TMBIM1, TMBIM4, TMBIM6, TMC1, TMC2, TMC3, TMC4, TMC5, TMC6,
TMC7, TMC8, TMCC1, TMCC2, TMCC3, TMCO1, TMCO2, TMCO4, TMCO6, TMED1, TMED10, TMED2, TMED3, TMED4, TMED5, TMED7, TMED8, TMED9, TMEFF1, TMEFF2, TMEM100, TMEM101, TMEM102, TMEM105, TMEM106A,
TMEM106B, TMEM106C, TMEM107, TMEM108, TMEM109, TMEM11, TMEM114, TMEM115, TMEM116, TMEM117, TMEM119, TMEM120A, TMEM120B, TMEM121, TMEM121B, TMEM123, TMEM125, TMEM126A, TMEM126B, TMEM127, TMEM128, TMEM129, TMEM130, TMEM131, TMEM131L,
TMEM132A, TMEM132B, TMEM132C, TMEM132D, TMEM132E, TMEM134, TMEM135, TMEM138, TMEM139, TMEM140, TMEM141, TMEM143, TMEM144, TMEM145, TMEM147, TMEM14A, TMEM14B, TMEM14C, TMEM150A, TMEM150B, TMEM150C, TMEM151A, TMEM151B, TMEM154, TMEM156,
TMEM158, TMEM160, TMEM161A, TMEM161B, TMEM163, TMEM164, TMEM165, TMEM167A, TMEM167B, TMEM168, TMEM169, TMEM17, TMEM170A, TMEM170B, TMEM171, TMEM175, TMEM176A, TMEM176B, TMEM177, TMEM178A, TMEM178B, TMEM179, TMEM179B, TMEM18, TMEM181,
TMEM182, TMEM183A, TMEM184A, TMEM184B, TMEM184C, TMEM185A, TMEM185B, TMEM186, TMEM187, TMEM190, TMEM191B, TMEM191C, TMEM192, TMEM198, TMEM200A, TMEM200B, TMEM200C, TMEM201, TMEM202, TMEM203, TMEM204, TMEM205, TMEM208, TMEM209, TMEM210,
TMEM212, TMEM213, TMEM214, TMEM215, TMEM216, TMEM217, TMEM218, TMEM219, TMEM220, TMEM221, TMEM222, TMEM223, TMEM225, TMEM225B, TMEM229A, TMEM229B, TMEM230, TMEM231, TMEM232, TMEM233, TMEM234, TMEM235, TMEM237, TMEM238, TMEM238L,
TMEM239, TMEM240, TMEM242, TMEM243, TMEM245, TMEM247, TMEM248, TMEM25, TMEM250, TMEM252, TMEM253, TMEM254, TMEM255B, TMEM256, TMEM256-PLSCR3, TMEM258, TMEM259, TMEM26, TMEM260, TMEM263, TMEM265, TMEM266, TMEM267, TMEM268, TMEM269,
TMEM270, TMEM271, TMEM272, TMEM273, TMEM275, TMEM278, TMEM33, TMEM35B, TMEM37, TMEM38A, TMEM38B, TMEM39A, TMEM39B, TMEM40, TMEM41A, TMEM41B, TMEM42, TMEM43, TMEM44, TMEM45A, TMEM45B, TMEM47, TMEM50A, TMEM50B, TMEM51,
TMEM52, TMEM52B, TMEM53, TMEM54, TMEM59, TMEM59L, TMEM60, TMEM61, TMEM62, TMEM63A, TMEM63B, TMEM63C, TMEM64, TMEM65, TMEM67, TMEM68, TMEM69, TMEM70, TMEM71, TMEM72, TMEM74, TMEM74B, TMEM78, TMEM79, TMEM80,
TMEM82, TMEM86A, TMEM86B, TMEM87A, TMEM87B, TMEM88, TMEM89, TMEM8B, TMEM9, TMEM91, TMEM92, TMEM94, TMEM95, TMEM97, TMEM98, TMEM9B, TMF1, TMIE, TMIGD1, TMIGD2, TMIGD3, TMLHE, TMOD1, TMOD2, TMOD3,
TMOD4, TMPO, TMPPE, TMPRSS11A, TMPRSS11B, TMPRSS11D, TMPRSS11E, TMPRSS11F, TMPRSS12, TMPRSS13, TMPRSS15, TMPRSS2, TMPRSS3, TMPRSS4, TMPRSS5, TMPRSS6, TMPRSS7, TMPRSS9, TMSB10, TMSB15A, TMSB15B, TMSB4X, TMSB4Y, TMT1A, TMT1B,
TMTC1, TMTC2, TMTC3, TMTC4, TMUB1, TMUB2, TMX1, TMX2, TMX3, TMX4, TNC, TNF, TNFAIP1, TNFAIP2, TNFAIP3, TNFAIP8, TNFRSF10A, TNFRSF10B, TNFRSF10C, TNFRSF10D, TNFRSF11A, TNFRSF11B, TNFRSF12A, TNFRSF13B, TNFRSF13C,
TNFRSF14, TNFRSF17, TNFRSF18, TNFRSF19, TNFRSF1A, TNFRSF1B, TNFRSF21, TNFRSF25, TNFRSF4, TNFRSF6B, TNFRSF8, TNFRSF9, TNFSF10, TNFSF11, TNFSF12, TNFSF13, TNFSF13B, TNFSF14, TNFSF15, TNFSF18, TNFSF4, TNFSF8, TNFSF9, TNIK, TNIP1,
TNIP2, TNIP3, TNK1, TNK2, TNKS, TNKS2, TNNC1, TNNC2, TNNI1, TNNI2, TNNI3, TNNI3K, TNNT1, TNNT2, TNNT3, TNPO1, TNPO2, TNPO3, TNR, TNRC18, TNRC6A, TNRC6B, TNRC6C, TNS1, TNS2,
TNS3, TNS4, TNXB, TOB1, TOB2, TOE1, TOGARAM1, TOGARAM2, TOLLIP, TOM1, TOM1L1, TOM1L2, TOMM20, TOMM20L, TOMM22, TOMM34, TOMM40, TOMM40L, TOMM5, TOMM6, TOMM7, TOMM70, TONSL, TOP1, TOP1MT,
TOP2A, TOP2B, TOP3A, TOP3B, TOP6BL, TOPAZ1, TOPBP1, TOPORS, TOR1A, TOR1AIP1, TOR1AIP2, TOR1B, TOR2A, TOR3A, TOR4A, TOX, TOX2, TOX3, TOX4, TP53, TP53AIP1, TP53BP1, TP53BP2, TP53I11, TP53I13,
TP53I3, TP53INP1, TP53INP2, TP53RK, TP53TG5, TP73, TPBG, TPBGL, TPCN1, TPCN2, TPD52, TPD52L1, TPD52L2, TPD52L3, TPGS1, TPGS2, TPH1, TPH2, TPI1, TPK1, TPM1, TPM2, TPM3, TPM4, TPMT,
TPO, TPP1, TPP2, TPPP, TPPP2, TPPP3, TPR, TPRA1, TPRG1, TPRG1L, TPRKB, TPRN, TPSAB1, TPSB2, TPSD1, TPSG1, TPST1, TPST2, TPT1, TPTE, TPX2, TRA2A, TRA2B, TRABD, TRABD2A,
TRABD2B, TRAC, TRADD, TRAF1, TRAF2, TRAF3, TRAF3IP2, TRAF3IP3, TRAF4, TRAF5, TRAF6, TRAF7, TRAFD1, TRAIP, TRAJ10, TRAJ20, TRAJ22, TRAJ23, TRAJ29, TRAJ30, TRAJ31, TRAJ33, TRAJ34, TRAJ35, TRAJ40,
TRAJ48, TRAJ54, TRAJ56, TRAJ59, TRAJ6, TRAJ61, TRAJ7, TRAK1, TRAK2, TRAM1, TRAM1L1, TRAM2, TRANK1, TRAP1, TRAPPC1, TRAPPC10, TRAPPC11, TRAPPC12, TRAPPC13, TRAPPC14, TRAPPC2, TRAPPC2B, TRAPPC2L, TRAPPC3, TRAPPC3L,
TRAPPC4, TRAPPC5, TRAPPC6A, TRAPPC6B, TRAPPC8, TRAPPC9, TRARG1, TRAT1, TRAV1-2, TRAV10, TRAV12-2, TRAV12-3, TRAV13-1, TRAV13-2, TRAV14DV4, TRAV17, TRAV18, TRAV19, TRAV2, TRAV20, TRAV21, TRAV22, TRAV26-1, TRAV26-2, TRAV3,
TRAV36DV7, TRAV38-2DV8, TRAV4, TRAV5, TRAV6, TRAV8-1, TRAV8-2, TRAV8-3, TRAV8-4, TRAV8-6, TRAV8-7, TRAV9-2, TRBC2, TRBJ1-1, TRBJ1-3, TRBJ1-4, TRBJ1-5, TRBJ1-6, TRBJ2-1, TRBJ2-2, TRBJ2-2P, TRBJ2-3, TRBJ2-4, TRBJ2-5, TRBJ2-6,
TRBJ2-7, TRBV10-1, TRBV10-3, TRBV11-3, TRBV13, TRBV14, TRBV19, TRBV20-1, TRBV20OR9-2, TRBV25-1, TRBV27, TRBV28, TRBV30, TRBV4-1, TRBV4-2, TRBV6-4, TRBV6-5, TRBV6-6, TRBV6-7, TRBV6-8, TRBV7-1, TRBV7-2, TRBV7-3, TRBV7-4, TRBV7-9,
TRBV9, TRDJ1, TRDMT1, TRDV1, TRDV2, TRDV3, TREH, TREM1, TREM2, TREML1, TREML2, TREML4, TRERF1, TREX1, TREX2, TRGJ1, TRGJP, TRGJP1, TRGJP2, TRGV1, TRGV10, TRGV2, TRGV3, TRGV4, TRGV5,
TRGV8, TRGV9, TRH, TRHDE, TRIAP1, TRIB1, TRIB2, TRIB3, TRIL, TRIM11, TRIM13, TRIM14, TRIM15, TRIM16, TRIM16L, TRIM17, TRIM2, TRIM21, TRIM22, TRIM23, TRIM24, TRIM25, TRIM26, TRIM27, TRIM28,
TRIM29, TRIM3, TRIM32, TRIM33, TRIM34, TRIM35, TRIM36, TRIM37, TRIM38, TRIM39, TRIM4, TRIM40, TRIM41, TRIM44, TRIM45, TRIM46, TRIM47, TRIM5, TRIM50, TRIM52, TRIM54, TRIM56, TRIM58, TRIM59, TRIM6,
TRIM6-TRIM34, TRIM60, TRIM61, TRIM62, TRIM63, TRIM65, TRIM66, TRIM67, TRIM68, TRIM69, TRIM7, TRIM71, TRIM8, TRIM9, TRIML2, TRIO, TRIOBP, TRIP10, TRIP11, TRIP12, TRIP13, TRIP4, TRIP6, TRIQK, TRIR,
TRIT1, TRMO, TRMT1, TRMT10A, TRMT10B, TRMT10C, TRMT11, TRMT112, TRMT13, TRMT1L, TRMT2A, TRMT2B, TRMT44, TRMT5, TRMT6, TRMT61A, TRMT61B, TRMT9B, TRMU, TRNAU1AP, TRNP1, TRNT1, TRO, TROAP, TRPA1,
TRPC1, TRPC3, TRPC4, TRPC4AP, TRPC5, TRPC6, TRPC7, TRPM1, TRPM2, TRPM3, TRPM4, TRPM5, TRPM6, TRPM7, TRPM8, TRPS1, TRPT1, TRPV1, TRPV2, TRPV3, TRPV4, TRPV5, TRPV6, TRRAP, TRUB1,
TRUB2, TSACC, TSC1, TSC2, TSC22D1, TSC22D2, TSC22D3, TSC22D4, TSEN15, TSEN2, TSEN34, TSEN54, TSFM, TSG101, TSGA10, TSGA10IP, TSHR, TSHZ1, TSHZ2, TSHZ3, TSKS, TSKU, TSLIG1, TSLIG2, TSLIG3A,
TSLIG3B, TSLIG3C, TSLP, TSN, TSNARE1, TSNAX, TSNAX-DISC1, TSNAXIP1, TSPAN1, TSPAN10, TSPAN11, TSPAN12, TSPAN13, TSPAN14, TSPAN15, TSPAN16, TSPAN17, TSPAN18, TSPAN19, TSPAN2, TSPAN3, TSPAN31, TSPAN32, TSPAN33, TSPAN4,
TSPAN5, TSPAN6, TSPAN7, TSPAN8, TSPAN9, TSPEAR, TSPO, TSPOAP1, TSPYL1, TSPYL2, TSPYL4, TSPYL5, TSR1, TSR2, TSR3, TSSC4, TSSK2, TSSK3, TSSK4, TSSK6, TST, TSTD1, TSTD2, TSTD3P, TTBK1,
TTBK2, TTC1, TTC12, TTC13, TTC14, TTC16, TTC17, TTC19, TTC21A, TTC21B, TTC22, TTC23, TTC23L, TTC24, TTC27, TTC28, TTC29, TTC3, TTC31, TTC32, TTC33, TTC34, TTC38, TTC39A, TTC39B,
TTC39C, TTC4, TTC5, TTC6, TTC7A, TTC7B, TTC8, TTC9, TTC9B, TTC9C, TTF1, TTF2, TTI1, TTI2, TTK, TTL, TTLL1, TTLL10, TTLL11, TTLL12, TTLL13, TTLL2, TTLL3, TTLL4, TTLL5,
TTLL6, TTLL7, TTLL8, TTLL9, TTN, TTPA, TTPAL, TTR, TTYH1, TTYH2, TTYH3, TUB, TUBA1A, TUBA1B, TUBA1C, TUBA3C, TUBA3D, TUBA4A, TUBA4B, TUBA8, TUBAL3, TUBB, TUBB1, TUBB2A, TUBB2B,
TUBB3, TUBB4A, TUBB4B, TUBB6, TUBB8, TUBD1, TUBE1, TUBG1, TUBG2, TUBGCP2, TUBGCP3, TUBGCP4, TUBGCP5, TUBGCP6, TUFM, TUFT1, TULP1, TULP2, TULP3, TULP4, TUNAR, TUSC1, TUSC2, TUSC3, TUT1,
TUT4, TUT7, TVP23A, TVP23B, TVP23C, TWF1, TWF2, TWIST1, TWIST2, TWNK, TWSG1, TXK, TXLNA, TXLNB, TXLNG, TXN, TXN2, TXNDC11, TXNDC12, TXNDC15, TXNDC16, TXNDC17, TXNDC5, TXNDC9, TXNIP,
TXNL1, TXNL4A, TXNL4B, TXNRD1, TXNRD2, TXNRD3, TYK2, TYMP, TYMS, TYRO3, TYROBP, TYRP1, TYSND1, TYW1, TYW1B, TYW2, TYW3, TYW5, TZMP1, U2AF1, U2AF1L4, U2AF2, U2SURP, UACA, UAP1,
UAP1L1, UBA1, UBA2, UBA3, UBA5, UBA52, UBA6, UBA7, UBAC1, UBAC2, UBALD1, UBALD2, UBAP1, UBAP1L, UBAP2, UBAP2L, UBASH3A, UBASH3B, UBB, UBC, UBE2A, UBE2B, UBE2C, UBE2D1, UBE2D2,
UBE2D3, UBE2D4, UBE2E1, UBE2E2, UBE2E3, UBE2F, UBE2F-SCLY, UBE2G1, UBE2G2, UBE2H, UBE2I, UBE2J1, UBE2J2, UBE2K, UBE2L3, UBE2L5, UBE2L6, UBE2M, UBE2N, UBE2O, UBE2Q1, UBE2Q2, UBE2Q2P16, UBE2QL1, UBE2R2,
UBE2S, UBE2T, UBE2U, UBE2V1, UBE2V2, UBE2W, UBE2Z, UBE3A, UBE3B, UBE3C, UBE3D, UBE4A, UBE4B, UBFD1, UBIAD1, UBL3, UBL4A, UBL5, UBL7, UBLCP1, UBN1, UBN2, UBOX5, UBP1, UBQLN1,
UBQLN2, UBQLN3, UBQLN4, UBR1, UBR2, UBR3, UBR4, UBR5, UBR7, UBTD1, UBTD2, UBTF, UBXN1, UBXN10, UBXN11, UBXN2A, UBXN2B, UBXN4, UBXN6, UBXN7, UBXN8, UCHL1, UCHL3, UCHL5, UCK1,
UCK2, UCKL1, UCN, UCN2, UCP1, UCP2, UCP3, UEVLD, UFC1, UFD1, UFL1, UFM1, UFSP1, UFSP2, UGCG, UGDH, UGGT1, UGGT2, UGP2, UGT1A1, UGT1A4, UGT1A5, UGT1A6, UGT2A3, UGT2B10,
UGT2B11, UGT2B15, UGT2B28, UGT2B7, UGT3A1, UGT3A2, UGT8, UHMK1, UHRF1, UHRF2, UIMC1, ULBP1, ULBP2, ULBP3, ULK1, ULK2, ULK3, ULK4, UMAD1, UMOD, UMODL1, UMPS, UNC119, UNC119B, UNC13A,
UNC13B, UNC13C, UNC13D, UNC45A, UNC45B, UNC50, UNC5A, UNC5B, UNC5C, UNC5CL, UNC5D, UNC79, UNC80, UNC93A, UNC93B1, UNCX, UNG, UNK, UNKL, UPB1, UPF1, UPF2, UPF3A, UPF3B, UPK1A,
UPK1B, UPK2, UPK3A, UPK3B, UPK3BL1, UPP1, UPP2, UPRT, UQCC1, UQCC2, UQCC3, UQCC4, UQCC5, UQCC6, UQCR10, UQCR11, UQCRB, UQCRC1, UQCRC2, UQCRFS1, UQCRH, UQCRQ, URB1, URB2, URGCP,
URGCP-MRPS24, URI1, URM1, UROC1, UROD, UROS, USB1, USE1, USF1, USF2, USF3, USH1C, USH1G, USHBP1, USO1, USP1, USP10, USP11, USP12, USP13, USP14, USP15, USP16, USP17L18, USP17L24,
USP18, USP19, USP2, USP20, USP21, USP22, USP24, USP25, USP27X, USP28, USP29, USP3, USP30, USP31, USP32, USP33, USP34, USP35, USP36, USP37, USP38, USP39, USP4, USP40, USP41P,
USP42, USP43, USP44, USP45, USP46, USP47, USP48, USP49, USP5, USP50, USP51, USP53, USP54, USP6, USP6NL, USP7, USP8, USP9X, USPL1, UST, UTF1, UTP11, UTP14A, UTP14C, UTP15,
UTP18, UTP20, UTP23, UTP25, UTP3, UTP4, UTP6, UTRN, UTS2, UTS2B, UTS2R, UTY, UVRAG, UVSSA, UXS1, UXT, VAC14, VAMP1, VAMP2, VAMP3, VAMP4, VAMP5, VAMP7, VAMP8, VANGL1,
VANGL2, VAPA, VAPB, VARS1, VARS2, VASH1, VASH2, VASN, VASP, VAT1, VAT1L, VAV1, VAV2, VAV3, VAX1, VAX2, VBP1, VCAM1, VCAN, VCF1, VCF2, VCL, VCP, VCPIP1, VCPKMT,
VDAC1, VDAC2, VDAC3, VDR, VEGFA, VEGFB, VEGFC, VENTX, VEPH1, VEZF1, VEZT, VGF, VGLL2, VGLL3, VGLL4, VHL, VHLL, VILL, VIM, VIP, VIPAS39, VIPR1, VIPR2, VIRMA, VKORC1,
VKORC1L1, VLDLR, VMA12, VMA21, VMA22, VMAC, VMO1, VMP1, VNN1, VNN2, VNN3P, VOPP1, VPREB1, VPREB3, VPS11, VPS13A, VPS13B, VPS13C, VPS13D, VPS16, VPS18, VPS25, VPS26A, VPS26B, VPS26C,
VPS28, VPS29, VPS33A, VPS33B, VPS35, VPS35L, VPS36, VPS37A, VPS37B, VPS37C, VPS37D, VPS39, VPS41, VPS45, VPS4A, VPS4B, VPS50, VPS51, VPS52, VPS53, VPS54, VPS72, VPS8, VPS9D1, VRK1,
VRK2, VRK3, VRTN, VSIG10, VSIG10L, VSIG2, VSIG4, VSIG8, VSIR, VSNL1, VSTM1, VSTM2A, VSTM2B, VSTM2L, VSTM4, VSTM5, VSX1, VSX2, VTA1, VTCN1, VTI1A, VTI1B, VTN, VWA1, VWA2,
VWA3A, VWA3B, VWA5A, VWA5B1, VWA5B2, VWA7, VWA8, VWC2, VWC2L, VWCE, VWDE, VWF, VXN, WAC, WAPL, WARS1, WARS2, WAS, WASF1, WASF2, WASF3, WASHC1, WASHC2A, WASHC2C, WASHC3,
WASHC4, WASHC5, WASL, WBP1, WBP11, WBP1L, WBP2, WBP2NL, WBP4, WDCP, WDFY1, WDFY2, WDFY3, WDFY4, WDHD1, WDPCP, WDR1, WDR11, WDR12, WDR13, WDR17, WDR18, WDR19, WDR20, WDR24,
WDR25, WDR26, WDR27, WDR3, WDR31, WDR33, WDR35, WDR36, WDR37, WDR38, WDR4, WDR41, WDR43, WDR44, WDR45, WDR45B, WDR46, WDR47, WDR48, WDR49, WDR5, WDR53, WDR54, WDR55, WDR59,
WDR5B, WDR6, WDR62, WDR64, WDR7, WDR70, WDR72, WDR73, WDR74, WDR75, WDR76, WDR77, WDR81, WDR82, WDR83, WDR83OS, WDR86, WDR87, WDR88, WDR89, WDR90, WDR91, WDR93, WDR97, WDSUB1,
WDTC1, WEE1, WFDC1, WFDC10A, WFDC2, WFDC3, WFDC5, WFIKKN1, WFIKKN2, WFS1, WHAMM, WHR1, WHRN, WIF1, WIPF1, WIPF2, WIPF3, WIPI1, WIPI2, WIZ, WLS, WNK1, WNK2, WNK3, WNK4,
WNT1, WNT10A, WNT10B, WNT11, WNT16, WNT2, WNT2B, WNT3, WNT3A, WNT4, WNT5A, WNT5B, WNT6, WNT7A, WNT7B, WNT8A, WNT9A, WNT9B, WRAP53, WRAP73, WRN, WRNIP1, WSB1, WSB2, WSCD1,
WSCD2, WT1, WTAP, WTIP, WWC1, WWC2, WWC3, WWOX, WWP1, WWP2, WWTR1, XAB2, XAF1, XAGE2, XAGE5, XBP1, XCL2, XDH, XIAP, XIRP2, XK, XKR4, XKR5, XKR6, XKR7,
XKR8, XKR9, XKRX, XPA, XPC, XPNPEP1, XPNPEP2, XPNPEP3, XPO1, XPO4, XPO5, XPO6, XPO7, XPOT, XPR1, XRCC1, XRCC2, XRCC3, XRCC4, XRCC5, XRCC6, XRN1, XRN2, XRRA1, XTBD1,
XXYLT1, XYLB, XYLT1, XYLT2, YAE1, YAF2, YAP1, YARS1, YARS2, YBEY, YBX1, YBX2, YBX3, YDJC, YEATS2, YEATS4, YES1, YIF1A, YIF1B, YIPF1, YIPF2, YIPF3, YIPF4, YIPF5, YIPF6,
YIPF7, YJEFN3, YJU2, YJU2B, YKT6, YLPM1, YME1L1, YOD1, YPEL1, YPEL2, YPEL3, YPEL4, YPEL5, YRDC, YTHDC1, YTHDC2, YTHDF1, YTHDF2, YTHDF3, YWHAB, YWHAE, YWHAG, YWHAH, YWHAQ, YWHAZ,
YY1, YY1AP1, ZACN, ZAN, ZAP70, ZAR1, ZAR1L, ZBBX, ZBED1, ZBED10P, ZBED11, ZBED2, ZBED3, ZBED4, ZBED5, ZBED6, ZBED8, ZBED8L, ZBP1, ZBTB1, ZBTB10, ZBTB11, ZBTB12, ZBTB14, ZBTB16,
ZBTB17, ZBTB18, ZBTB2, ZBTB20, ZBTB21, ZBTB22, ZBTB24, ZBTB25, ZBTB26, ZBTB3, ZBTB32, ZBTB33, ZBTB34, ZBTB35, ZBTB37, ZBTB38, ZBTB39, ZBTB4, ZBTB40, ZBTB41, ZBTB42, ZBTB43, ZBTB44, ZBTB45, ZBTB46,
ZBTB47, ZBTB48, ZBTB49, ZBTB5, ZBTB6, ZBTB7A, ZBTB7B, ZBTB7C, ZBTB8A, ZBTB8B, ZBTB9, ZC2HC1A, ZC2HC1C, ZC3H10, ZC3H11A, ZC3H11B, ZC3H11D, ZC3H12A, ZC3H12C, ZC3H12D, ZC3H13, ZC3H14, ZC3H15, ZC3H18, ZC3H3,
ZC3H4, ZC3H6, ZC3H7A, ZC3H7B, ZC3H8, ZC3HAV1, ZC3HAV1L, ZC3HC1, ZC4H2, ZCCHC10, ZCCHC12, ZCCHC13, ZCCHC14, ZCCHC17, ZCCHC18, ZCCHC2, ZCCHC24, ZCCHC4, ZCCHC7, ZCCHC8, ZCCHC9, ZCRB1, ZCWPW1, ZCWPW2, ZDBF2,
ZDHHC1, ZDHHC11, ZDHHC11B, ZDHHC12, ZDHHC13, ZDHHC14, ZDHHC15, ZDHHC16, ZDHHC17, ZDHHC18, ZDHHC19, ZDHHC2, ZDHHC20, ZDHHC21, ZDHHC22, ZDHHC23, ZDHHC24, ZDHHC3, ZDHHC4, ZDHHC5, ZDHHC6, ZDHHC7, ZDHHC8, ZDHHC9, ZEB1,
ZEB2, ZER1, ZFAND1, ZFAND2A, ZFAND2B, ZFAND3, ZFAND4, ZFAND5, ZFAND6, ZFAT, ZFC3H1, ZFHX2, ZFHX3, ZFHX4, ZFP1, ZFP14, ZFP2, ZFP28, ZFP3, ZFP30, ZFP36, ZFP36L1, ZFP36L2, ZFP37, ZFP41,
ZFP42, ZFP57, ZFP62, ZFP64, ZFP69, ZFP69B, ZFP82, ZFP90, ZFP91, ZFP91-CNTF, ZFPL1, ZFPM1, ZFPM2, ZFR, ZFR2, ZFTA, ZFTRAF1, ZFX, ZFY, ZFYVE1, ZFYVE16, ZFYVE19, ZFYVE21, ZFYVE26, ZFYVE27,
ZFYVE28, ZFYVE9, ZG16B, ZGLP1, ZGPAT, ZGRF1, ZHX1, ZHX1-C8orf76, ZHX2, ZHX3, ZIC1, ZIC2, ZIC3, ZIC4, ZIC5, ZIK1, ZIM2, ZKSCAN1, ZKSCAN2, ZKSCAN3, ZKSCAN4, ZKSCAN5, ZKSCAN7, ZKSCAN8, ZMAT1,
ZMAT2, ZMAT3, ZMAT4, ZMAT5, ZMIZ1, ZMIZ2, ZMPSTE24, ZMYM1, ZMYM2, ZMYM3, ZMYM4, ZMYM5, ZMYM6, ZMYND10, ZMYND11, ZMYND12, ZMYND15, ZMYND19, ZMYND8, ZNF10, ZNF100, ZNF101, ZNF106, ZNF107, ZNF112,
ZNF114, ZNF117, ZNF12, ZNF121, ZNF124, ZNF132, ZNF133, ZNF134, ZNF135, ZNF136, ZNF138, ZNF14, ZNF140, ZNF141, ZNF142, ZNF143, ZNF146, ZNF148, ZNF155, ZNF16, ZNF160, ZNF165, ZNF169, ZNF17, ZNF174,
ZNF175, ZNF177, ZNF18, ZNF180, ZNF181, ZNF182, ZNF184, ZNF185, ZNF189, ZNF19, ZNF195, ZNF197, ZNF2, ZNF20, ZNF200, ZNF202, ZNF205, ZNF207, ZNF208, ZNF211, ZNF212, ZNF213, ZNF214, ZNF215, ZNF217,
ZNF219, ZNF221, ZNF222, ZNF223, ZNF224, ZNF225, ZNF226, ZNF227, ZNF229, ZNF23, ZNF230, ZNF232, ZNF233, ZNF234, ZNF235, ZNF236, ZNF239, ZNF24, ZNF248, ZNF25, ZNF250, ZNF251, ZNF253, ZNF254, ZNF256,
ZNF257, ZNF26, ZNF260, ZNF263, ZNF264, ZNF266, ZNF267, ZNF268, ZNF273, ZNF274, ZNF275, ZNF276, ZNF277, ZNF28, ZNF280A, ZNF280B, ZNF280C, ZNF280D, ZNF281, ZNF282, ZNF283, ZNF284, ZNF285, ZNF286A, ZNF286B,
ZNF287, ZNF292, ZNF296, ZNF3, ZNF30, ZNF300, ZNF302, ZNF304, ZNF311, ZNF316, ZNF317, ZNF318, ZNF319, ZNF32, ZNF320, ZNF321P, ZNF322, ZNF324, ZNF324B, ZNF326, ZNF329, ZNF331, ZNF333, ZNF334, ZNF335,
ZNF337, ZNF33A, ZNF33B, ZNF34, ZNF341, ZNF343, ZNF345, ZNF346, ZNF347, ZNF35, ZNF350, ZNF354A, ZNF354B, ZNF354C, ZNF358, ZNF362, ZNF365, ZNF366, ZNF367, ZNF37A, ZNF382, ZNF383, ZNF384, ZNF385A, ZNF385B,
ZNF385C, ZNF385D, ZNF391, ZNF394, ZNF395, ZNF396, ZNF397, ZNF398, ZNF404, ZNF407, ZNF408, ZNF41, ZNF410, ZNF414, ZNF415, ZNF416, ZNF417, ZNF418, ZNF419, ZNF420, ZNF423, ZNF425, ZNF426, ZNF428, ZNF429,
ZNF43, ZNF430, ZNF431, ZNF432, ZNF433, ZNF436, ZNF438, ZNF439, ZNF44, ZNF440, ZNF441, ZNF442, ZNF443, ZNF444, ZNF445, ZNF446, ZNF449, ZNF45, ZNF451, ZNF454, ZNF460, ZNF461, ZNF462, ZNF467, ZNF468,
ZNF469, ZNF470, ZNF471, ZNF473, ZNF474, ZNF48, ZNF480, ZNF483, ZNF484, ZNF485, ZNF486, ZNF487, ZNF488, ZNF490, ZNF491, ZNF492, ZNF493, ZNF496, ZNF497, ZNF500, ZNF501, ZNF502, ZNF503, ZNF506, ZNF507,
ZNF510, ZNF511, ZNF511-PRAP1, ZNF512, ZNF512B, ZNF513, ZNF514, ZNF516, ZNF517, ZNF518A, ZNF518B, ZNF519, ZNF521, ZNF524, ZNF525, ZNF526, ZNF527, ZNF528, ZNF529, ZNF530, ZNF532, ZNF534, ZNF536, ZNF540, ZNF541,
ZNF543, ZNF544, ZNF546, ZNF547, ZNF548, ZNF549, ZNF550, ZNF551, ZNF552, ZNF554, ZNF555, ZNF556, ZNF557, ZNF558, ZNF559, ZNF560, ZNF561, ZNF562, ZNF563, ZNF564, ZNF565, ZNF566, ZNF567, ZNF568, ZNF569,
ZNF57, ZNF570, ZNF571, ZNF572, ZNF573, ZNF574, ZNF575, ZNF576, ZNF577, ZNF578, ZNF579, ZNF580, ZNF581, ZNF582, ZNF583, ZNF584, ZNF585A, ZNF585B, ZNF586, ZNF587, ZNF587B, ZNF589, ZNF592, ZNF593, ZNF594,
ZNF595, ZNF596, ZNF597, ZNF598, ZNF599, ZNF600, ZNF605, ZNF606, ZNF607, ZNF608, ZNF609, ZNF610, ZNF611, ZNF613, ZNF614, ZNF615, ZNF616, ZNF618, ZNF619, ZNF620, ZNF621, ZNF622, ZNF623, ZNF624, ZNF625,
ZNF625-ZNF20, ZNF626, ZNF627, ZNF628, ZNF629, ZNF630, ZNF638, ZNF639, ZNF641, ZNF644, ZNF646, ZNF649, ZNF652, ZNF653, ZNF654, ZNF655, ZNF658, ZNF66, ZNF660, ZNF662, ZNF664, ZNF665, ZNF667, ZNF668, ZNF669,
ZNF670, ZNF670-ZNF695, ZNF671, ZNF672, ZNF674, ZNF675, ZNF677, ZNF678, ZNF680, ZNF681, ZNF682, ZNF683, ZNF684, ZNF687, ZNF688, ZNF689, ZNF69, ZNF691, ZNF692, ZNF695, ZNF696, ZNF697, ZNF699, ZNF7, ZNF70,
ZNF700, ZNF701, ZNF703, ZNF704, ZNF705A, ZNF706, ZNF707, ZNF708, ZNF709, ZNF71, ZNF710, ZNF711, ZNF713, ZNF714, ZNF717, ZNF718, ZNF721, ZNF724, ZNF726, ZNF727, ZNF728, ZNF730, ZNF732, ZNF736, ZNF737,
ZNF738, ZNF74, ZNF740, ZNF746, ZNF747, ZNF749, ZNF750, ZNF75A, ZNF75D, ZNF76, ZNF761, ZNF763, ZNF764, ZNF765, ZNF766, ZNF768, ZNF77, ZNF770, ZNF771, ZNF772, ZNF773, ZNF774, ZNF775, ZNF776, ZNF777,
ZNF778, ZNF780A, ZNF780B, ZNF781, ZNF782, ZNF783, ZNF784, ZNF785, ZNF786, ZNF787, ZNF788P, ZNF789, ZNF79, ZNF790, ZNF791, ZNF792, ZNF793, ZNF799, ZNF8, ZNF80, ZNF800, ZNF804A, ZNF804B, ZNF805, ZNF808,
ZNF81, ZNF813, ZNF814, ZNF816, ZNF821, ZNF823, ZNF827, ZNF829, ZNF83, ZNF830, ZNF831, ZNF835, ZNF836, ZNF837, ZNF839, ZNF84, ZNF841, ZNF843, ZNF844, ZNF845, ZNF846, ZNF85, ZNF850, ZNF852, ZNF853,
ZNF860, ZNF862, ZNF865, ZNF875, ZNF878, ZNF879, ZNF880, ZNF888, ZNF891, ZNF90, ZNF91, ZNF92, ZNF93, ZNF98, ZNFX1, ZNG1B, ZNG1C, ZNG1E, ZNHIT1, ZNHIT2, ZNHIT3, ZNHIT6, ZNRD2, ZNRF1, ZNRF2,
ZNRF3, ZP1, ZP2, ZP3, ZPBP, ZPBP2, ZPLD1, ZPR1, ZRANB1, ZRANB2, ZRANB3, ZRSR2, ZSCAN1, ZSCAN10, ZSCAN12, ZSCAN16, ZSCAN18, ZSCAN2, ZSCAN20, ZSCAN21, ZSCAN22, ZSCAN23, ZSCAN25, ZSCAN26, ZSCAN29,
ZSCAN30, ZSCAN31, ZSCAN32, ZSCAN5A, ZSCAN9, ZSWIM1, ZSWIM2, ZSWIM3, ZSWIM4, ZSWIM5, ZSWIM6, ZSWIM7, ZSWIM8, ZSWIM9, ZUP1, ZW10, ZWILCH, ZWINT, ZXDB, ZXDC, ZYG11A, ZYG11B, ZYX, ZZEF1, ZZZ3
